# mismatch base pair DNA N-glycosylase activity

Organism: Gallus gallus
Source: Gene Ontology annotations
Aspect: molecular function
Evidence codes: IEA electronic annotation

Catalysis of the removal of single bases present in mismatches by the cleavage the N-C1' glycosidic bond between the target damaged DNA base and the deoxyribose sugar. The reaction releases a free base and leaves an apurinic/apyrimidinic (AP) site.

Genes annotated directly (1):
- TDG (thymine DNA glycosylase): enables, IEA

Further genes annotated to more specific terms (3):
- MBD4 (methyl-CpG binding domain 4, DNA glycosylase)
- MUTYH (mutY DNA glycosylase)
- PCNA (proliferating cell nuclear antigen)

Identifier: GO:0000700
Parent terms: is a DNA N-glycosylase activity
Child terms with annotated genes: purine-specific mismatch base pair DNA N-glycosylase activity (2); pyrimidine-specific mismatch base pair DNA N-glycosylase activity (2)
